Organism: Homo sapiens
Source: miEAA, NPInter mature

microRNAs (15):
hsa-miR-130a-3p, hsa-miR-130b-3p, hsa-miR-15b-5p, hsa-miR-16-1-3p, hsa-miR-195-3p, hsa-miR-301a-3p, hsa-miR-301b-3p, hsa-miR-3666, hsa-miR-378c, hsa-miR-424-5p, hsa-miR-4295, hsa-miR-454-3p, hsa-miR-497-3p, hsa-miR-503-3p, hsa-miR-6835-3p

microRNA set: NONHSAG011386
